Metabolism Of Water-Soluble Vitamins And Cofactors R-HSA-196849
Homo sapiens, Enrichr library Reactome 2022

Set type: genes taking part in a curated pathway
Resource: https://reactome.org/download-data

Genes (122):
AASDHPPT ABCC1 ABCD4 ACACA ACACB ACP5 ALDH1L1 ALDH1L2 AMN AOX1 BST1 CBLIF CD320 CD38 COASY CTRB1 CTRB2 CUBN CYB5A CYB5R3 CYP8B1 DHFR DHFR2 ENPP1 ENPP2
ENPP3 FASN FLAD1 FOLR2 FPGS GPHN GSTO1 GSTO2 HLCS LDLRAP1 LMBRD1 LRP2 MCCC1 MCCC2 MMAB MMACHC MMADHC MMUT MOCOS MOCS1 MOCS2 MOCS3 MTHFD1 MTHFD1L MTHFD2
MTHFD2L MTHFR MTR MTRR NADK NADK2 NADSYN1 NAMPT NAPRT NAXD NAXE NFS1 NMNAT1 NMNAT2 NMNAT3 NMRK1 NMRK2 NNMT NT5E NUDT12 PANK1 PANK2 PANK3 PANK4 PARP10
PARP14 PARP16 PARP4 PARP6 PARP8 PARP9 PCCA PCCB PDXK PDZD11 PNPO PPCDC PPCS PROC PRSS3 PRSS58 PTGIS PTGS2 QPRT RFK RNLS SHMT1 SHMT2 SLC19A1 SLC19A2
SLC19A3 SLC22A13 SLC23A1 SLC25A16 SLC25A19 SLC25A32 SLC2A1 SLC2A3 SLC46A1 SLC52A1 SLC52A2 SLC52A3 SLC5A6 SLC5A8 SP8 ST20-MTHFS TCN1 TCN2 THTPA TPK1 VNN1 VNN2
